# optic nerve morphogenesis

Organism: Mus musculus
Source: Gene Ontology annotations
Aspect: biological process
Evidence codes: IEA electronic annotation; IMP mutant phenotype

The process in which the anatomical structure of the optic nerve is generated and organized. The sensory optic nerve originates from the bipolar cells of the retina and conducts visual information to the brainstem. The optic nerve exits the back of the eye in the orbit, enters the optic canal, and enters the central nervous system at the optic chiasm (crossing) where the nerve fibers become the optic tract just prior to entering the hindbrain.

Genes annotated directly (5):
- Pax2 (paired box 2): involved in, IMP PMID:8951055
- Chrnb2 (cholinergic receptor nicotinic beta 2 subunit): acts upstream of or within, IMP PMID:11344259; IMP PMID:12097474
- Gli3 (GLI-Kruppel family member GLI3): acts upstream of or within, IMP PMID:16342201
- Ephb2 (Eph receptor B2): acts upstream of or within, IMP PMID:12971893 | involved in, IEA
- Ephb1 (Eph receptor B1): acts upstream of or within, IMP PMID:12971893 | involved in, IEA

Further genes annotated to more specific terms (1):
Kcna2

Identifier: GO:0021631
Parent terms: is a cranial nerve morphogenesis; part of optic nerve development
Child terms with annotated genes: optic nerve structural organization (2)
